Organism: Homo sapiens
Source: Enrichr library Rummagene transcription factors
Set type: gene sets mined from supplementary tables of open-access papers
Resource: https://rummagene.com/

Genes (187):
DLX3, KRT14, MESP2, PLA2G3, SPRR3, ISL2, PRSS2, RUMY1, NWD2, LHX5, KLRG2, SPINK5, ANKRD22, SOX21, PLA2G2F, SRMS, ALDH3B2, GRIN1, NLRP7, KRT79, NCCRP1, PRSS3, CKMT1B, ONECUT3, TMPRSS11E,
GJB5, E2F7, RUMY4, SPRR2E, SERPINB4, PRSS3P2, MT2A, KRT6C, DLX2, GRHL3, PSORS1C2, GALR2, AKR1B10, DIAPH3, SULT2B1, PHLDA2, SPRR2A, DMRTA2, NKX1-2, KRT33A, FOXA1, H2AC21, NKX2-5, TTC6, SLURP1,
CA2, MROH2A, LGALS7B, SCEL, GFY, LBX2, KRTAP4-1, CLDN14, PRSS1, AKR1B15, FGF19, TMPRSS13, RHCG, GLDC, DLL3, PLA2G4F, CLSPN, KNL1, POLQ, NLRP2, LGALS7, RUMY2, KLK12, CLCA4, KRT16,
ABCA12, TLX2, CCL3, GAD1, KCNS1, IL36G, LY6D, HTR3A, ATP12A, ERFE, KRT77, CYP2C18, HASPIN, UPK2, ELF5, CALML3, FOXI3, CCL3L1, FSTL4, H2BC13, ARHGAP40, FIBCD1, PAX9, MSMB, KRT6B,
OVOL1, TGM5, NKX2-8, SPINK6, SP8, F12, DSG3, HOXC13, SERPINB13, PCSK9, LIPM, ZNF750, ROS1, SYT8, NECTIN4, FEZF1, INA, TMPRSS11D, SPRR2B, UGT1A6, RAET1E, ESCO2, RUMY3, SPRR2F, KLC3,
ZIC2, ORC1, KRT15, SPRR1A, CLCA2, E2F2, SERPINB5, LIPG, SERPINB3, SPRR1B, S100A9, SACK1C, KRT6A, B4GALNT2, ERCC6L, RAET1G, ZYG11A, GPR15LG, FOXE1, GPR87, PRSS56, PADI3, OTX1, S100A8, SFN,
GRIN2D, RPTN, DSG4, NR2E1, MIOX, RAET1L, TERT, PKP1, RHOV, KRT5, C1QL4, KRT83, MTFR2, SPRR2G, KIF18A, CCL18, SPINK7, AMTN, CKMT1A, GCGR, RHBG, CCL3L3, PADI1, ANKRD34B, VAV3,
AMH, SPRR2D, MMP12, AQP6, IL36RN, MT1X, SLC10A4, KRT84, GSDMC, KRT78, AUNIP, GJB4

Gene list: PMC10273062-JCMM-27-1708-s001.xlsx-Sheet 1-CESC AND UCEC NOT BRCA NOT UCS NR4A2
Study: PMC10273062
